Gene set: TG(20:2n6/20:4(5Z,8Z,11Z,14Z)/20:2n6)
Species: Homo sapiens
Database: Harmonizome dataset HMDB Metabolites of Enzymes
Link: http://www.hmdb.ca/metabolites/HMDB53511
Set type: metabolite
Association: protein-metabolite associations by manual literature curation
Measurement: association by literature curation

Genes (34):
- PNLIP (pancreatic lipase)
- MOGAT1 (monoacylglycerol O-acyltransferase 1)
- MGLL (monoglyceride lipase)
- APOA1 (apolipoprotein A1)
- APOA5 (apolipoprotein A5)
- CES1 (carboxylesterase 1)
- LIPE (lipase E, hormone sensitive type)
- DGAT2 (diacylglycerol O-acyltransferase 2)
- P4HB (prolyl 4-hydroxylase subunit beta)
- CEL (carboxyl ester lipase)
- APOC3 (apolipoprotein C3)
- LPL (lipoprotein lipase)
- MTTP (microsomal triglyceride transfer protein)
- PNPLA3 (patatin like domain 3, 1-acylglycerol-3-phosphate O-acyltransferase)
- CETP (cholesteryl ester transfer protein)
- LIPC (lipase C, hepatic type)
- DGAT1 (diacylglycerol O-acyltransferase 1)
- CPT1B (carnitine palmitoyltransferase 1B)
- LIPG (lipase G, endothelial type)
- PNLIPRP2 (pancreatic lipase related protein 2 (gene/pseudogene))
- PNLIPRP1 (pancreatic lipase related protein 1)
- SLC27A1 (solute carrier family 27 member 1)
- MOGAT2 (monoacylglycerol O-acyltransferase 2)
- PLB1 (phospholipase B1)
- APOA4 (apolipoprotein A4)
- MOGAT3 (monoacylglycerol O-acyltransferase 3)
- LIPA (lipase A, lysosomal acid type)
- CPT2 (carnitine palmitoyltransferase 2)
- APOB (apolipoprotein B)
- CPT1A (carnitine palmitoyltransferase 1A)
- APOE (apolipoprotein E)
- PNPLA4 (patatin like domain 4, phospholipase and triacylglycerol lipase)
- CD36 (CD36 molecule (CD36 blood group))
- LIPF (lipase F, gastric type)
